fumarate transport
Saccharomyces cerevisiae S288C, Gene Ontology annotations

The directed movement of fumarate into, out of or within a cell, or between cells, by means of some agent such as a transporter or pore.

Identifier: GO:0015741
Parent terms: is a C4-dicarboxylate transport
Aspect: biological process
Evidence codes: IBA biological aspect of ancestor; IDA direct assay

Genes annotated directly (1):
- SFC1 (Sfc1p): involved in, IDA PMID:9395087; IBA
